Organism: Drosophila melanogaster
Source: Alliance of Genome Resources disease annotations
Evidence codes: IEA electronic annotation

Associated genes (26):
- Acer (Angiotensin-converting enzyme-related): implicated via orthology, IEA based on Ace (Rno)
- Ance (Angiotensin converting enzyme): implicated via orthology, IEA based on Ace (Rno)
- CaMKII (Calcium/calmodulin-dependent protein kinase II): marker via orthology, IEA based on Camk2d (Rno)
- cd (cardinal): marker via orthology, IEA based on Mpo (Rno)
- CG18420 (uncharacterized protein): marker via orthology, IEA based on Cma1 (Rno)
- CG31661 (uncharacterized protein): marker via orthology, IEA based on REN (Hsa)
- CG31926 (uncharacterized protein): marker via orthology, IEA based on REN (Hsa)
- CG31928 (uncharacterized protein): marker via orthology, IEA based on REN (Hsa)
- CG33458 (uncharacterized protein): marker via orthology, IEA based on Cma1 (Rno)
- CG7140 (uncharacterized protein): marker via orthology, IEA based on G6pd (Rno)
- CG7497 (uncharacterized protein): marker via orthology, IEA based on Ptger3 (Rno)
- CycD (Cyclin D): marker via orthology, IEA based on Ccnd2 (Rno)
- cysu (Curly Su): marker via orthology, IEA based on Mpo (Rno)
- Dif (Dorsal-related immunity factor): marker via orthology, IEA based on Rela (Rno)
- dl (dorsal): marker via orthology, IEA based on Rela (Rno)
- mnb (minibrain): marker via orthology, IEA based on Dyrk1a (Rno)
- NAT1 (NAT1): marker via orthology, IEA based on Eif4g2 (Rno)
- Nhe2 (Na[+]/H[+] hydrogen exchanger 2): marker via orthology, IEA based on Slc9a3 (Rno)
- Nos (Nitric oxide synthase): marker via orthology, IEA based on Nos1 (Rno)
- Octbeta2R (Octopamine beta2 receptor): implicated via orthology, IEA based on Adrb1 (Rno)
- Octbeta3R (Octopamine beta3 receptor): implicated via orthology, IEA based on Adrb1 (Rno)
- Pvf1 (PDGF- and VEGF-related factor 1): marker via orthology, IEA based on Pdgfa (Rno)
- Pxd (Peroxidase): marker via orthology, IEA based on Mpo (Rno)
- SF2 (Splicing factor 2): marker via orthology, IEA based on Srsf1 (Rno)
- wb (wing blister): marker via orthology, IEA based on Lama2 (Rno)
- Zw (Zwischenferment): marker via orthology, IEA based on G6pd (Rno)

Disease: renovascular hypertension
Hypertension due to RENAL ARTERY OBSTRUCTION or compression.
Identifier: DOID:1591
Synonyms: Goldblatt Hypertension; Goldblatt Syndrome; renal vascular hypertension
Parent terms: is a renal hypertension
